Relations of Homo sapiens KLHL31 in curated interaction databases, through Pathway Commons

KLHL31 interacts with CDC37 (IntAct) [PMID 25036637].
KLHL31 is in a complex with CUL3 (IntAct) [PMID 14681455, 24959344, 28872460, 29249570, 35580799]; RBX1 (IntAct) [PMID 14681455, 24959344, 28872460, 29249570, 35580799].